Gene list: decreased mesenteric fat pad weight
Species: Mus musculus (genes given as human orthologs)
Database: Harmonizome dataset MPO Gene-Phenotype Associations
Description: less than average weight of the encapsulated adipose tissue associated with the mesentery (Mammalian Phenotype Ontology, MP_0009299)
Link: http://www.informatics.jax.org/searches/Phat.cgi?id=MP:0009299
Set type: phenotype
Association: gene-phenotype associations from phenotyping studies of knockout mice
Measurement: association by various assays depending on phenotype

Genes (9):
RLN3 CIDEC PPARD BUB1B SIK3 BSCL2 NPY6RP PRCP PHF2
